Organism: Homo sapiens
Source: Harmonizome dataset GO Biological Process Annotations 2023
Set type: biological process
Association: gene-biological process associations from curated gene annotations
Measurement: association by literature curation

Genes (329):
ADAM10 ADCY8 ADD2 ADRB2 ADRM1 AIFM1 AIM2 ANGPT1 ANKS4B ANLN ANO6 AP2M1 AP2S1 APBA1 APC APCS APOA4 ARL6 ASB2 AXIN1 BAD BBS10 BBS12 BECN1 BIN2
BLM BOK CALY CAND1 CAND2 CAPG CAPN3 CAPZA1 CAPZA2 CARD10 CASP1 CASP4 CASQ1 CASQ2 CCDC39 CCDC40 CCT2 CD247 CD2AP CD3E CD3G CD40 CD74 CDC123 CENPA
CENPC CENPE CENPF CENPT CENPW CHCHD10 CHCHD4 CHCHD7 CHMP2A CHMP3 CHMP4A CHRNA3 CLDN1 CLDN14 CLTA CLTC CLTRN CLU COG4 COL16A1 COX7A1 COX7A2 COX7A2L COX7A2P2 CREBBP
CRNN CSNK1D CSNK2B CUL3 CX3CL1 CXCL12 CYBA DARS1 DBNL DET1 DHX9 DLG4 DLGAP5 DMD DMTN DNAAF1 DNAAF10 DNAAF11 DNAAF19 DNAAF2 DNAAF3 DNAAF6 DNAI4 DNAJB12 DNAJB14
DNM1L DRC2 EID2 ELOB EPRS1 EPS15 FADD FANCA FANCC FARP2 FAS FCHO1 FCHO2 FERMT2 FERMT3 FGA FGB FGG FKBP1A FMOD FN1 GAK GARS1 GBP1 GEMIN5
GPAA1 GPX4 GSDMD GTF2B HES1 HES5 HFE HGSNAT HIGD1A HIGD1B HIGD1C HIGD2A HIGD2B HIP1 HIP1R HOPX HSF1 HSP90AA1 HSP90AB1 HSPA1A HSPA4 HSPD1 IKBKG IL1RAP IL2RB
IRGM ITGB1BP1 JCHAIN KIFAP3 KLHL12 KMT2A KMT2D KNTC1 KPNA3 KRIT1 LAMC1 LIN7A LLGL1 LONP1 LPXN LRRK2 MAGI1 MAPK8IP2 MAPT MATN1 MCU MDM2 MDM4 MEFV MID1IP1
MIS12 MITF MKKS MNAT1 MZB1 NAPG NCK1 NCK2 NCKAP1L NDUFAF1 NEMF NFE4 NHERF1 NHERF2 NIFK NOL3 NPC1 NRG1 NSG1 NSG2 NT5C3A OCLN OMA1 OPA1 OTUD6B
OTX2 P2RX7 PALS2 PARD3 PARD6B PDCD6 PDCL PDE4DIP PDZD11 PEF1 PEX14 PFDN5 PFDN6 PICALM PIH1D1 PIK3C2A PILRB PLEKHA7 PML PPARGC1A PPID PPIH PPP2R1A PPP6C PREB
PRLR PSMD11 PSMG1 PSMG2 PSMG3 PTGES3 PTGES3L PTK2B PXN RAB5IF RANBP9 REPS2 RIMS1 RIPK1 RPL38 RSPH4A RSPH9 SAMM50 SF3B4 SH3PXD2B SHANK1 SHQ1 SLC25A46 SLC2A1 SLC31A1
SLC7A9 SLC9A1 SMAD2 SMAD3 SMAD4 SNCA SNX9 SOX9 SPAG1 SPMAP2 SRC SRP19 SRP54 SRPRA SRPRB STING1 STMP1 STOML2 STXBP1 STXBP6 TAPBP TBCA TBCC TBCD TBCE
TBCEL TCAP TCF4 TCP1 TEAD1 TEAD2 TESPA1 TFAP4 TGFB1 TIAM1 TMED10 TMED2 TMEM35A TMEM70 TP53 TRAF1 TRAF2 TRAPPC1 TRAPPC11 TRAPPC12 TRAPPC2 TRAPPC2B TRAPPC2L TRAPPC3 TRAPPC4
TRAPPC5 TRAPPC6A TRAPPC8 TSPAN33 TSPAN4 TTC12 TUBGCP2 TUBGCP4 USH1C UVRAG VAMP1 VAMP2 VAMP3 VAMP4 VAMP8 VBP1 VIL1 WAS WASF1 WASF3 WASL WDCP WDR19 WIPF1 WNT3A
YAP1 ZC3H12A ZNHIT6 ZW10

Gene list: protein-containing complex assembly
The aggregation, arrangement and bonding together of a set of macromolecules to form a complex. (Gene Ontology, GO_0065003)
Link: http://amigo.geneontology.org/amigo/term/GO_0065003
